# endosome to plasma membrane protein transport

Organism: Danio rerio
Source: Gene Ontology annotations
Aspect: biological process
Evidence codes: IBA biological aspect of ancestor

The directed movement of proteins from the endosome to the plasma membrane in transport vesicles.

Genes annotated directly (2):
- vps35 (VPS35 retromer complex component): involved in, IBA
- trarg1a (trafficking regulator of GLUT4 (SLC2A4) 1a (gene/pseudogene)): involved in, IBA

Further genes annotated to more specific terms (5):
- erbin (erbb2 interacting protein)
- grip1 (glutamate receptor interacting protein 1)
- lrrc7 (leucine rich repeat containing 7)
- rab11a (RAB11a, member RAS oncogene family)
- scrib (scribble planar cell polarity protein)

Identifier: GO:0099638
Parent terms: is a intracellular protein transport; is a endocytic recycling; is a establishment of protein localization to plasma membrane; is a protein localization to plasma membrane
Child terms with annotated genes: neurotransmitter receptor transport, endosome to plasma membrane (6)
